GO term: ornithine metabolic process
Species: Danio rerio
Database: Gene Ontology annotations
Description: The chemical reactions and pathways involving ornithine, an amino acid only rarely found in proteins, but which is important in living organisms as an intermediate in the reactions of the urea cycle and in arginine biosynthesis.
Identifier: GO:0006591
Synonyms: ornithine metabolism
Parent terms: is a non-proteinogenic amino acid metabolic process
Aspect: biological process
Evidence codes: IEA electronic annotation

Genes annotated directly (1):
- otc (ornithine transcarbamylase): involved in, IEA
